Organism: Mus musculus
Source: miEAA, miRPathDB WikiPathways mature

microRNAs (6):
- mmu-miR-455-5p
- mmu-miR-16-1-3p
- mmu-miR-8118
- mmu-miR-503-3p
- mmu-miR-133a-3p
- mmu-miR-664-3p

microRNA set: Calcium Regulation in the Cardiac Cell
